Gene list: amotl1
Species: Homo sapiens
Database: Harmonizome dataset GeneRIF Biological Term Annotations
Description: angiomotin like 1. The protein encoded by this gene is a peripheral membrane protein that is a component of tight junctions or TJs. TJs form an apical junctional structure and act to control paracellular permeability and maintain cell polarity. This protein is related to angiomotin, an angiostatin binding protein that regulates endothelial cell migration and capillary formation. Two transcript variants encoding different isoforms have been found for this gene. [provided by RefSeq, Jul 2014] (NCBI Entrez Gene Database, 154810)
Set type: biological term
Association: gene-biological term associations from literature-supported statements describing functions of genes
Measurement: association by literature curation

Genes (18):
AMOT, AMOTL1, AMOTL2, CBFA2T3, CREBBP, FAT4, FBXO11, IFNG, MIR124-1, MIR124-2, MIR124-3, PLA2G4D, TJP2, TNF, TRRAP, USH2A, WWTR1, YAP1
